Glatiramer acetate
Homo sapiens, DSigDB

Evidence: text mining of abstracts

Genes named with it (18):
- TNF (tumor necrosis factor): PMID 24683189, 21046275, 21046275, 23045237, 19816054, 20380590
- CD4 (CD4 molecule): PMID 22653658, 24507518, 20116333, 24845461, 23578552, 21476611
- IL4 (interleukin 4): PMID 24713401, 22562951, 20371618, 21295862, 21372576, 23619394
- CYREN (cell cycle regulator of NHEJ): PMID 22201970, 23140228, 21920559, 21865410, 22754322, 23234810
- MTR (5-methyltetrahydrofolate-homocysteine methyltransferase): PMID 20070144, 21913796, 20558500, 20628633, 20736245, 20806993
- IL10 (interleukin 10): PMID 21295862, 23517930, 21372576, 23578552, 22432732, 23619394
- RHO (rhodopsin): PMID 21792290, 22918635, 22343730, 24148562, 21074096, 23246669
- CD8A (CD8 subunit alpha): PMID 22727157, 20116333, 24845461, 23578552, 21476611, 23966782
- BEST1 (bestrophin 1): PMID 24300819, 21450086, 20481274, 22676847, 20078189, 21515501
- IFNB1 (interferon beta 1): PMID 20964990, 20471159, 22284996, 21755136, 22111333, 22074056
- NELFCD (negative elongation factor complex member C/D): PMID 22200600, 24713401, 21372576, 19879259, 21163185, 20663416
- DMTN (dematin actin binding protein): PMID 20964990, 21138336, 21775734, 23921521, 22973421, 21423591
- INS (insulin): PMID 22043176, 21595733, 24845461, 24507684, 23614042
- IL27 (interleukin 27): PMID 20554028, 23517930, 22796801, 23141166, 25084174
- IGFBP1 (insulin like growth factor binding protein 1): PMID 23246669, 23246669, 24507684, 23566072, 20472259
- BDNF-AS (BDNF antisense RNA): PMID 22009304, 22050733, 20951500, 24481644, 24938775, 23763772
- IFNA1 (interferon alpha 1): PMID 21755136, 22074056, 22217249, 21212677, 20662760, 22562951
- EFEMP2 (EGF-like fibulin extracellular matrix protein 2): PMID 23795716, 24275856, 24129744, 20687620, 24324511, 22642799
